Organism: Homo sapiens
Source: Enrichr library PFOCR Pathways 2023
Set type: genes read from a pathway figure of a published paper
Resource: https://pfocr.wikipathways.org/

Genes (12):
- APC (APC regulator of Wnt signaling pathway)
- BCL9 (BCL9 transcription coactivator)
- EGF (epidermal growth factor)
- FURIN (furin, paired basic amino acid cleaving enzyme)
- GDF1 (growth differentiation factor 1)
- NODAL (nodal growth differentiation factor)
- NUMB (NUMB endocytic adaptor protein)
- PORCN (porcupine O-acyltransferase)
- SMAD2 (SMAD family member 2)
- SMAD3 (SMAD family member 3)
- SMAD4 (SMAD family member 4)
- SRC (SRC proto-oncogene, non-receptor tyrosine kinase)

Gene set: PMC4819564 F2
Study: PMC4819564
